microRNA set: Ndfip2
Species: Mus musculus
Database: miEAA, miRTarBase mature

microRNAs (2):
mmu-miR-19b-3p mmu-miR-26a-5p
